M.draa
Caenorhabditis elegans, WormBase anatomy annotations

Post-embryonic cell of pedigree M.draa.

Identifier: WBbt:0007171
Parent terms: is a post-embryonic cell; is a body wall muscle cell from M lineage; is a DMR muscle

Genes expressed here (2):
- fozi-1 (Formin-homology and zinc finger domains protein 1): WBPaper00028855
- hlh-8 (Twist-related protein): WBPaper00003174
